Gene set: ICD10 follicular cysts of skin/subcutaneous tissue L72
Species: Homo sapiens
Database: Enrichr library UK Biobank GWAS v1
Set type: genes mapped to variants associated with a trait
Resource: https://www.ukbiobank.ac.uk/tag/gwas/

Genes (14):
- CLPTM1L (CLPTM1 like)
- DCLK3 (doublecortin like kinase 3)
- EXOG (exo/endonuclease G)
- GOLGA4 (golgin A4)
- ITGA9 (integrin subunit alpha 9)
- NALF1 (NALCN channel auxiliary factor 1)
- NEK9 (NIMA related kinase 9)
- PELI2 (pellino E3 ubiquitin protein ligase family member 2)
- PLCD1 (phospholipase C delta 1)
- TRANK1 (tetratricopeptide repeat and ankyrin repeat containing 1)
- TTC21A (tetratricopeptide repeat domain 21A)
- WDR48 (WD repeat domain 48)
- WNT10A (Wnt family member 10A)
- ZNF365 (zinc finger protein 365)
